Disease: Polycystic liver disease
Species: Homo sapiens
Database: DisGeNET, all sources
UMLS: C0158683
Class: Disease or Syndrome

Score 0.3 or more (5):
- PRKCSH (PRKCSH beta subunit of glucosidase II)
- SEC63 (SEC63 protein translocation regulator)
- LRP5 (LDL receptor related protein 5)
- ALG8 (ALG8 alpha-1,3-glucosyltransferase)
- ALG9 (ALG9 alpha-1,2-mannosyltransferase)

Score 0.1 to 0.3 (20):
PKD1, PKD2, PKHD1, GANAB, FBN1, RPGRIP1L, B9D1, WDPCP, TMEM216, MKS1, CEP55, RPGRIP1, CC2D2A, TMEM231, CSPP1, TCTN2, CEP290, B9D2, TMEM107, TMEM67

Score below 0.1, mostly text-mined (13):
SST, GPBAR1, ADCY5, CDC25A, CDC25C, GPLD1, PRKD1, RASGRF1, FGF23, HDAC6, SEC61B, NXN, SIL1
